# autosomal recessive progressive external ophthalmoplegia with mitochondrial DNA deletions 6

Organism: Homo sapiens
Source: Rat Genome Database disease ontology annotations
Evidence codes: IAGP association of genotype and phenotype

A chronic progressive external ophthalmoplegia characterized by ptosis and ophthalmoplegia as well as other clinical manifestations and multiple mtDNA deletions in muscle that has material basis in homozygous mutation in the RRM1 gene on chromosome 11p15.

Genes annotated directly (1):
- RRM1 (ribonucleotide reductase catalytic subunit M1): IAGP from ClinVar; IAGP from OMIM; IAGP from ClinVar PMID:25741868

Identifier: DOID:0070759
Synonyms: PEOB6; RRM1-related disorder
Parent terms: is a Progressive External Ophthalmoplegia with Mitochondrial DNA Deletions, Autosomal Recessive
